Apoptosis drivers, FerrDb: gene and evidence
Organism: Homo sapiens

RIPK3: GOBP: positive regulation of apoptotic process [RIPK3 promotes Apoptosis; go]
RPS6: GOBP: positive regulation of apoptotic process [RPS6 promotes Apoptosis; go]
RHOB: GOBP: positive regulation of apoptotic process [RHOB promotes Apoptosis; go]
ZBP1: GOBP: positive regulation of apoptotic process [ZBP1 promotes Apoptosis; go]
VNN1: GOBP: positive regulation of apoptotic process [VNN1 promotes Apoptosis; go]
PNMA1: GOBP: positive regulation of apoptotic process [PNMA1 promotes Apoptosis; go]
CCL3: GOBP: positive regulation of apoptotic process [CCL3 promotes Apoptosis; go]
CD40: GOBP: positive regulation of apoptotic process [CD40 promotes Apoptosis; go]
RRP1B: GOBP: positive regulation of apoptotic process [RRP1B promotes Apoptosis; go]
MELK: GOBP: positive regulation of apoptotic process [MELK promotes Apoptosis; go]
INCA1: GOBP: positive regulation of apoptotic process [INCA1 promotes Apoptosis; go]
ZC3H12A: GOBP: positive regulation of apoptotic process [ZC3H12A promotes Apoptosis; go]
SFRP2: GOBP: positive regulation of apoptotic process [SFRP2 promotes Apoptosis; go]
PSEN1: GOBP: positive regulation of apoptotic process [PSEN1 promotes Apoptosis; go]
DKKL1: GOBP: positive regulation of apoptotic process [DKKL1 promotes Apoptosis; go]
PRELID1: GOBP: positive regulation of apoptotic process [PRELID1 promotes Apoptosis; go]
NOD1: GOBP: positive regulation of apoptotic process [NOD1 promotes Apoptosis; go]
MNDA: GOBP: positive regulation of apoptotic process [MNDA promotes Apoptosis; go]
TNFAIP8: GOBP: positive regulation of apoptotic process [TNFAIP8 promotes Apoptosis; go]
HIP1R: GOBP: positive regulation of apoptotic process [HIP1R promotes Apoptosis; go]
ACVR1C: GOBP: positive regulation of apoptotic process [ACVR1C promotes Apoptosis; go]
ZSWIM2: GOBP: positive regulation of apoptotic process [ZSWIM2 promotes Apoptosis; go]
CLIP3: GOBP: positive regulation of apoptotic process [CLIP3 promotes Apoptosis; go]
STYXL1: GOBP: positive regulation of apoptotic process [STYXL1 promotes Apoptosis; go]
LATS1: GOBP: positive regulation of apoptotic process [LATS1 promotes Apoptosis; go]
